Organism: Drosophila melanogaster
Source: Alliance of Genome Resources disease annotations
Evidence codes: IEA electronic annotation

Associated genes (1):
- LanA (Laminin A): implicated via orthology, IEA based on LAMA5 (Hsa)

Disease: bent bone dysplasia syndrome 2
A bone remodeling disease characterized by defects in both the axial and appendicular skeleton, with radiographic findings of undermineralized bone and a distinct angulation of the mid femoral shaft that has material basis incompound heterozygous mutation in the LAMA5 gene on chromosome 20q13.
Identifier: DOID:0060993
Synonyms: BBDS2
Parent terms: is a autosomal recessive disease; is a Bent Bone Dysplasia Syndrome
